GO term: mitotic actomyosin contractile ring assembly actin filament organization
Species: Rattus norvegicus
Database: Gene Ontology annotations
Description: Any actin filament organization that is involved in mitotic actomyosin contractile ring assembly.
Identifier: GO:1903479
Synonyms: actin filament organisation involved in contractile ring assembly involved in mitotic cytokinesis; actin filament organisation involved in mitotic actomyosin contractile ring assembly; actin filament organization involved in mitotic actomyosin contractile ring assembly
Parent terms: is a mitotic cell cycle process; is a actomyosin contractile ring assembly actin filament organization; part of mitotic actomyosin contractile ring assembly
Aspect: biological process
Evidence codes: IBA biological aspect of ancestor

Genes annotated directly (2):
- Iqgap2 (IQ motif containing GTPase activating protein 2): involved in, IBA
- Iqgap3 (IQ motif containing GTPase activating protein 3): involved in, IBA
